# long QT syndrome 6

Organism: Homo sapiens
Source: Rat Genome Database disease ontology annotations
Evidence codes: EXP inferred from experiment; IAGP association of genotype and phenotype

A long QT interval syndrome that has material basis in dominant inheritance of mutation in the KCNE2 gene on chromosome 21q22.11.

Genes annotated directly (1):
- KCNE2 (potassium voltage-gated channel subfamily E regulatory subunit 2): EXP from CTD; IAGP from OMIM; IAGP from ClinVar PMID:28492532

Identifier: DOID:0110648
Synonyms: LQT6
Parent terms: is a autosomal dominant disease; is a digenic disease; is a long QT syndrome
